Organism: Mus musculus
Source: miEAA, miRWalk GO mature

microRNAs (6):
- mmu-miR-26a-5p
- mmu-miR-124-3p
- mmu-miR-29b-3p
- mmu-let-7b-5p
- mmu-miR-29c-3p
- mmu-mir-29a

microRNA set: GO0015711 organic anion transport
